Phenotype: resistance to chemicals: decreased (acetic acid)
Species: Nakaseomyces glabratus CBS 138
Database: Candida Genome Database phenotype annotations
Parent terms: is a resistance to chemicals: decreased

Genes whose perturbation gives this phenotype (1):
- HAA1 (Haa1p): null, haploid, classical genetics PMID:27815348
